Organism: Homo sapiens
Source: DGIdb

Targets (8):
- SNCA (synuclein alpha): DTC
- ALDH1A1 (aldehyde dehydrogenase 1 family member A1): DTC
- KDM4C (lysine demethylase 4C): DTC
- BAZ2B (bromodomain adjacent to zinc finger domain 2B): DTC
- ATXN2 (ataxin 2): DTC
- KDM4E (lysine demethylase 4E): DTC
- L3MBTL1 (L3MBTL histone methyl-lysine binding protein 1): DTC
- KDM4A (lysine demethylase 4A): DTC

Compound: DNDI1417076
